Organism: Macaca mulatta
Source: Gene Ontology annotations
Aspect: biological process
Evidence codes: IEA electronic annotation

Genes annotated directly (1):
- GPR183 (G protein-coupled receptor 183): involved in, IEA

GO term: dendritic cell homeostasis
The process of regulating the proliferation and elimination of dendritic cells such that the total number of dendritic cells within a whole or part of an organism is stable over time in the absence of an outside stimulus.
Identifier: GO:0036145
Parent terms: is a leukocyte homeostasis
